Organism: Homo sapiens
Source: Harmonizome dataset GeneRIF Biological Term Annotations
Set type: biological term
Association: gene-biological term associations from literature-supported statements describing functions of genes
Measurement: association by literature curation

Genes (631):
A2M, AAAS, ABCA1, ABCB1, ABCC1, ABCC2, ABCC8, ABCG2, ACAN, ACE, ACSL1, ACVR1, ADAMTS4, ADAMTS6, ADCYAP1R1, ADIPOQ, ADIPOR1, ADIPOR2, ADRA2C, ADRB1, AFP, AGER, AGL, AGO2, AHSG,
AKAP10, AKR1B1, AKR1C3, ALB, ALDH1A1, ALDH1B1, ALDH2, ALK, ALPL, AMACR, AMELX, ANAPC16, ANGPT2, ANO1, ANO7, API5, APOA1, APOA5, APOB, APOBEC3A, APOBEC3G, APOC3, APOE, APOL1, APOL6,
APP, ARFGEF3, ARHGEF28, ARMS2, AS3MT, ASCL1, ASPA, ASPM, ATAD2, ATM, ATP6AP2, ATP6V0A2, ATP8B1, ATXN3, AVP, AVPR1A, AVPR2, B3GLCT, BAMBI, BAP1, BCL2, BCL2L11, BDNF, BEST1, BGN,
BMP4, BPIFA2, BRAF, BRCA1, BRCA2, BRIP1, BRMS1, BSG, C3, CACNA1C, CACNA1F, CACNA1H, CALML6, CAPN3, CARD11, CARD8, CASC15, CASR, CATSPER1, CCDC80, CCK, CCL21, CCL3, CCM2, CCNA2,
CCND1, CCR5, CCR7, CD14, CD160, CD177, CD2AP, CD38, CD59, CDC73, CDH1, CDK1, CDK4, CDK6, CDKN1B, CDKN2A, CDO1, CEBPE, CETP, CFH, CFL1, CFLAR, CFTR, CGB3, CHFR,
CHGA, CHGB, CHI3L1, CHM, CHST3, CHST6, CLCN2, CLN6, CLU, COL18A1, COL1A1, COL1A2, COL3A1, COL4A5, COL7A1, COMT, CPEB1, CRBN, CREBBP, CRLF2, CRP, CRY1, CSF2, CSNK1A1, CSNK2A1,
CTSL, CTTN, CXCL12, CXCL8, CXCR2, CXCR4, CYLD, CYP19A1, CYP21A2, CYP2A6, CYP2C19, CYP2D6, CYP3A4, DAPK1, DCAF1, DCC, DISC1, DKK1, DMD, DNMT3A, DOK4, DPYD, DRD1, DRD2, DRD4,
DSG2, DVL2, DYNC2H1, DYSF, EDN1, EEF1A1, EEF1A2, EGFR, EGLN1, EGR1, EIF2AK2, EIF4EBP1, ELANE, ELAVL1, ELN, ENG, ENPP7, EPCAM, EPO, EPRS1, ERBB2, ERBB3, ERBB4, ERRFI1, ESR1,
ESR2, ETFDH, EXO1, EYS, F13A1, F2, F2R, F3, F5, F7, F8, FABP2, FABP3, FABP4, FBN1, FCGR3B, FECH, FEN1, FERMT2, FGA, FGF21, FGF23, FGFR3, FHIT, FHOD1,
FIS1, FKBPL, FKTN, FLT3, FMR1, FN1, FNDC5, FOLH1, FOXC1, FOXP3, FRMD7, FSHR, FST, FXN, G6PC3, G6PD, GABRA2, GALT, GAS7, GATA4, GBA1, GCG, GCLC, GDAP1, GHR,
GHRHR, GJC2, GLI1, GLI3, GPI, GPR143, GRIA2, GRIK2, GRN, GSK3B, GUCA1A, HAMP, HAS1, HAS2, HBB, HCN2, HERC2, HEXA, HGS, HGSNAT, HIF1AN, HIPK2, HLA-A, HLA-E, HMGA2,
HNRNPA1, HP1BP3, HPRT1, HSD11B1, HSP90AA1, HTR2C, HTR3A, HTR3B, HTR3E, HTRA2, HYAL1, ID2, IDH1, IFIH1, IFNG, IFNL3, IGAD1, IGF1, IGF2, IGF2BP3, IGFBP1, IGFBP3, IGFBP6, IGHE, IKZF1,
IL10, IL13, IL16, IL18, IL21, IL37, IL4, IL4R, IL6, IL6R, INHBA, INS, INSL3, INTS11, INTS9, IQCB1, IRS1, ITGA2B, ITGA5, ITGB1, ITGB2, ITGB3, ITPRID2, JAK2, JAZF1,
JMJD1C, JMJD6, KCNE2, KCNJ11, KCNJ13, KCNMA1, KCNQ1, KCNQ4, KCTD7, KDR, KMT2A, KNG1, KRAS, KRT12, KSR2, LACRT, LDLR, LEP, LGI1, LIF, LIN28A, LMOD1, LTB4R, MACC1, MAOA,
MAP2K1, MAPK7, MAPT, MARK4, MATN3, MC1R, MC4R, MECOM, MECP2, MED25, MEN1, MEST, MGMT, MIR126, MIR130A, MIR133B, MIR135B, MIR143, MIR145, MIR16-1, MIR17, MIR200B, MIR200C, MIR21, MIR212,
MIR301A, MIR34B, MIR382, MIR429, MIR499A, MIR510, MIR885, MLH1, MLLT3, MMAA, MMP2, MMP9, MOV10, MOXD1, MPO, MSH2, MSH6, MT1F, MT2A, MTHFR, MUC2, MYH9, MYO7A, MYOC, NBAS,
NCAM1, NDP, NDRG1, NENF, NF1, NGFR, NOS3, NOTCH1, NOTCH2, NPPA, NPPB, NR1I2, NR3C1, NR5A2, NRAS, NRG1, NRG4, NUP160, NUP98, NXF5, OCA2, OPN4, OPRM1, ORM1, OXTR,
PANK2, PAPPA, PARP1, PAX3, PAX6, PCK1, PDCD4, PDHB, PECAM1, PER3, PES1, PEX19, PGR, PHB2, PHF1, PIK3CA, PIK3CD, PITX2, PKD1L2, PKD1L3, PKP2, PLAUR, PLG, PLIN2, PNKD,
PON1, PON2, PON3, PPARA, PPARG, PRAME, PRDM9, PRKCB, PRKCD, PROC, PROM1, PSEN1, PSKH2, PSMA3, PTCH1, PTEN, PTGIR, PTGS2, PTH, PTPN11, PTPRD, RASSF1, RB1, RDX, REST,
RET, RGS2, RGS4, RGS5, RHCE, RHD, RHOC, RNASEH1, ROCK1, RORA, RPE65, RPGR, RPS19, RUNX1, RXFP2, S100A9, SBK2, SCAMP5, SCN1A, SCN5A, SDHB, SEBOX, SELE, SEPTIN14, SERPINA1,
SERPINB7, SERPIND1, SERPINE1, SERPINF1, SF3B1, SFTPA1, SGK1, SH3BGRL, SH3PXD2A, SHH, SLC10A4, SLC13A2, SLC22A6, SLC25A4, SLC29A2, SLC2A1, SLC2A2, SLC30A8, SLC34A3, SLC40A1, SLC46A1, SLC4A4, SLC5A1, SLC67A1, SLC6A19,
SLC6A3, SLC6A4, SLC6A5, SLCO1B1, SLCO1B3, SMAD4, SMARCA4, SMN1, SNCA, SOCS4, SOCS5, SOD1, SOD2, SOX4, SOX9, SP1, SP110, SP3, SPA17, SPAST, SPG11, SPOP, SRPX, SRPX2, SRXN1,
ST14, ST3GAL5, STAT3, STIM1, STYK1, SUMO1, SV2C, SYNPO2, TACR3, TACSTD2, TBC1D1, TBX15, TCF7L2, TENM4, TF, TGFB1, TGM2, TIMP1, TIMP3, TJP1, TLR1, TLR2, TLR4, TLR5, TMEM43,
TMPO, TMPRSS3, TNFRSF10A, TNFRSF10B, TNFRSF11B, TNFSF10, TNFSF11, TNFSF13B, TNNT2, TOP2A, TP53, TPH1, TPI1, TPM1, TPM3, TPMT, TRAPPC2, TRIM26, TRIM71, TSHR, TTC9B, TTR, TWIST1, TYMP, TYMS,
TYRP1, U2AF1, UGT1A1, UGT1A7, UGT1A8, UGT2B4, UGT2B7, ULK4, UQCC3, USB1, USP24, USP40, VANGL1, VCAM1, VCAN, VDR, VEGFA, VEGFB, VEGFD, VHL, VIM, VKORC1, VWF, WAPL, WAS,
WT1, YIPF4, ZMPSTE24, ZNF469, ZNF804A, ZRSR2

Gene list: predicted
